Organism: Mus musculus (genes given as human orthologs)
Source: Harmonizome dataset Allen Brain Atlas Adult Mouse Brain Tissue Gene Expression Profiles
Set type: tissue
Association: gene-tissue associations by differential expression of gene across tissues
Measurement: gene expression by in situ hybridization

High expression (444):
NDST4 PDE6B SH3TC1 SLITRK4 B3GAT1 TENM4 HES1 GRIA3 VSTM2B CRTAC1 SLC60A1 LIPT1 GPR65 COMMD1 SLC25A21 INHBA PDGFC RAPGEF6 CDC42SE1 CDH16 PDE4A NMT2 NEU2 ROBO2 GKN1
TMEM181 PTN XKR4 TMTC3 CYCS OR1Q1 C1QTNF4 HOMER2 TRIM55 MAP3K10 FOSL2 WNT7B IPO13 NECTIN1 COX15 BCL11A TRIM42 ISM1 PTP4A1 LRATD1 PLIN1 HNRNPR CDK18 NAV1 ATP1B1
TEX35 DCX GNG4 IL5 ZMYND11 NTRK2 PCSK5 GCNT1 CPNE8 RASA2 PPM1E NXPE4 GMPR CCDC73 ASXL3 MAS1 VAMP2 ANGPTL4 RTN4 ACTL6A FBLN2 MCM3AP DLGAP4 DPP4 CETN2
TCF15 SLC9A9 FJX1 CRISP1 ATP10B YBX1 NAB1 SRR OXTR ACOT4 NPFFR2 NEGR1 BRK1 VIPR2 METTL5 CAP1 MKRN2OS CACNA1D LRRC63 SALL1 KANK3 LGR6 TSN GFER C1orf162
MMP7 ZBED5 FILIP1L CCDC80 TXNDC17 TFPI2 FGF4 PTGES SNTG2 PALM3 KLHL14 OR1I1 ADGRB1 SNAPC2 CIMAP1C GALNTL6 FOXRED2 PBX3 STRA13 FGF8 EOMES ALDH3A1 GTPBP2 ARHGEF7 GAPDH
UBR3 FAM3C MMP21 CCDC122 FAM163B NPHP1 UBA7 CCL5 OCEL1 EMP1 ADAMTS18 CNIH2 AZIN1 SERPINA5 GASK1B IL5RA MAP3K1 ADRA1A GSE1 HIVEP3 NCOR1 INCA1 GP1BA OCIAD2 AMBP
CDHR1 NFIA DNAJB9 ARL13A LYPD5 RAPSN CLEC7A SP8 MAGI2 COL6A1 BRINP2 SRGAP3 NMB PLEKHA2 CNTLN PNRC1 PPP1R3C KCNB2 ABCC12 LDLRAD4 GARIN5B ZFR PPFIBP1 STK40 PFKL
CDCA8 PLPPR5 REC114 EFNA4 CIC GAREM1 ZSCAN12 GRIN1 MS4A3 CNGA1 CAPG PDSS2 IRF4 LMCD1 KRT15 DLGAP2 GALNT4 IRAG2 RAD17 LUC7L3 TCHHL1 GSTM1 CIDEA ZFP90 SLA
PRSS23 UBN1 PIK3C2A FBXO34 KIF26A YWHAE SPATA16 PRKCA EMID1 XPNPEP1 ME3 POLD3 MS4A13 TSLIG3B ENDOU TOP1 TBC1D21 CCDC57 UBE2K RASAL2 CAMK2D SOX4 SPATA13 LYZL1 PRG3
NDNF LAS1L CLIC1 SORCS2 RIMS4 GADD45G VCL DPYS OR10A2 PKP4 HCN3 TATDN3 ZBTB40 CRMP1 NR0B2 MN1 OR10C1 TBPL1 CDH10 SSUH2 PRR15L GPR142 IL18 RAB3GAP2 LAMA3
H2AC25 ARK2C PTP4A3 ITGAV SLC17A5 PLP2 SPATA22 SLC12A1 USP21 YES1 ACP7 TOP2B MAP6D1 TBX2 TIPE1 SEBOX PCK1 PRIM1 PCDHA13 FIGLA IL1RN DPF1 BUB1B PCP4 GPAT2
CCDC9B NUP107 MEIS2 PAN3 OR1L6 SLC30A10 CDK17 SIM2 CSN3 PSMA8 POLB SHC4 GPRC5A ZNF513 OR10W1 NTNG2 AFG2A RAD51C PROKR2 GRIK3 MS4A2 LARGE2 SUPT6H GKN2 SIPA1L1
TPP2 STMN1 BRWD3 SLC13A2 GNAI1 ZNF839 CINP ADAM20 NHP2 C11orf96 TMEM40 GRB2 CXXC1 DPY19L1 ARPC3 TRIM40 PEX11G FBXO22 EPN2 BTRC FGF12 CASK RBM17 EYA3 PRRC2B
ST3GAL1 FBXL6 SLC22A14 COQ10B FBXO48 PNPLA1 ZSCAN5B PCBP3 PRKCG IGSF21 GBP2 OR10S1 FOS SIGLEC1 CEP89 PDE4DIP TNPO1 DERL3 SNUPN TRAT1 RBM7 FILIP1 AGBL3 NRROS CACNA2D1
SIRPB1 MED13L GABRR1 NDRG3 TRPM5 HK3 CDIN1 DDN CTSE PRSS12 DACT1 KNG1 PUM1 MTMR6 NLRP3 INTS10 DSCAML1 CDK11A FOSB LRIT1 CSGALNACT1 PPP1R21 SLFNL1 ABR CS
TXN2 GNPDA2 HOXC8 GUF1 MATN2 ST8SIA5 NASP DGKZ PPP1R26 SMARCAD1 TSC2 TPR GTF2H1 CHST9 PIERCE1 PTGR1 MXD1 METTL23 OTOP2 PAK6 PSTPIP1 RCVRN WNT5B ASB12 C4orf17
INSYN1 CCN1 XPC HNMT ZKSCAN5 EIF4A1 FCHO1 SPNS3 KDM5B FAT3 TEAD4 TTPAL CCN3 TRA2A NEK8 PTPRG CORT AQP11 ZNF503 HOXA10 COMMD3-BMI1 PER1 OR1B1 IRF2BPL ANKRD1
SEMA4B BRME1 SYNPR MED22 POLK TRIM6 ZBTB26 EPPIN NDST3 SNCA SNX18 RAB44 FCN1 IL34 CACNG8 ACOT1 GZMA OPCML DDR2

Low expression (650):
IGFALS, IL9R, GGCT, FBXW8, UCP3, RGCC, LYSET, TMEM258, PIWIL4, LGALS2, IFT70B, R3HDML, CLDN14, STYK1, SLC1A6, CCBE1, IL12A, ITPRID1, IQCF5, COP1, NXT2, STARD10, A1BG, BDH2, TAS1R1,
GGACT, TMEM208, ZHX3, KIZ, POLR1C, ECI2, FLNB, ZNF605, CYP4A22, ECI1, ZNHIT6, HDHD3, M6PR, SMG6, SPINK8, AGTR2, SLC24A1, CSTB, PRODH2, TCAIM, NRN1L, FNTB, OFD1, CD55, ATMIN,
PHAF1, SPATA4, FOLR1, RPL27, FAM149A, OTX2, CFAP157, TMED1, DPPA5, JAG1, TRIM71, TXNDC8, NUPR2, WDR54, FGGY, PCNX3, VPS51, SLITRK6, P2RX7, FGFBP3, LIPT2, TMEM43, MAB21L1, TMPRSS11E, NAF1,
ETFRF1, ARAP1, PDCD2, PCP2, OVGP1, GSDMD, FGF20, MYL2, CSGALNACT2, TRMT10B, STK17B, GHSR, INO80D, NHS, SNX27, APLN, RSAD2, HCCS, MAD1L1, KBTBD2, RHOJ, IFT122, BLOC1S1, TKTL2, MMGT1,
LTBP3, IL1R1, NAXE, CCDC13, TRAPPC4, METTL21C, MTBP, DENND1B, WDR59, DSG3, CCL4, GZMK, SPATC1, GLB1, DNALI1, IL20RA, MIA2, RGN, RECQL5, LRRCC1, HGD, LMF1, SPG7, COPS9, POGLUT1,
IL6ST, ANKRD55, CCDC82, EMB, AGA, SERPINI2, TMEM263, B3GALNT2, PFKFB1, VARS2, NSL1, KLHDC10, NEK4, DBP, GPR108, AIFM2, IRX1, LRRC18, RNASEH1, EPHB2, RECQL4, CAPRIN2, LPXN, PALS1, FOXO4,
CLCN5, ANKRD65, ALDH1A1, SPAG4, LOXL2, SPAG6, TRAM1L1, BET1L, DNPEP, SLC25A13, PGR, NDUFB2, ACSM5, TMEM126B, SPTA1, CREBRF, OR5J2, MAEA, TTI2, PARP4, TEX26, FAM8A1, LAMTOR2, SLC35E4, NDST2,
RHCG, LRRC39, PTCHD3, TMC6, G6PC3, SIN3A, TTC21A, CABLES1, KREMEN2, BLOC1S5, TEAD1, GNA13, STAT5A, BBS2, HOXC4, KCNJ14, PSMF1, SFXN4, CPT1A, MAGEE2, NKAIN3, GNRHR, CYB5R2, SLCO1B3, CNOT2,
UNCX, PRSS58, CHST3, ALOX12B, TRMT112, AGR3, EPHA1, CHEK2, OR51S1, WWTR1, EIF2B3, ARHGEF40, NAA50, RCAN3, PPARG, CFAP100, SFMBT2, SLC7A10, METTL4, LHX1, RNFT2, MARCHF3, DNAJC1, MYOF, GAB2,
H1-6, PRRG4, JHY, PTGES3L, IRX2, KCNJ12, PROX2, MRPS24, GPLD1, RAB4B, TNS2, WNT9A, BATF, STAP2, CHRNA1, TRPV6, PDIA4, LOC100130301, CTRB2, LMTK3, HOXD4, NCR1, TECTA, ITPR2, ZNF175,
LAT, GNG13, CFAP276, TSC22D4, CYP26B1, MAFK, ZNF606, TAAR9, MIS18BP1, STC2, AMPD2, GTF2H4, MRPL47, CYTL1, NUDT17, HMX3, ACADL, NMRK2, KCNMB2, RIMKLB, ATP7B, UBFD1, ANGPTL6, ASB1, SPEM1,
BCAM, TIMM8B, AGBL1, ELK4, TAF13, SLC7A13, CA9, EPHA8, DVL1, CASQ1, CWF19L2, F2R, LRPPRC, TRAF2, PRKAA1, PHAX, EDEM3, CASKIN1, DTL, RDM1, TAX1BP3, IL33, ESRP2, NFIC, ABRAXAS2,
PALS2, NT5C2, CHCHD4, DSG4, PBLD, CTSC, MRAP2, SLC16A6, PRPF4, TMC3, LRFN5, RXFP2, NIM1K, ZFP37, EPCIP, MPP4, ACKR3, BOD1L1, BTBD9, ENTPD3, SLC38A12, NAT9, SCN9A, GUCA2A, ANGPT4,
GRSF1, FEZ2, KIAA1614, GLB1L2, DCST1, KLHL42, DUSP12, MPL, IFTAP, FRAT2, ELOVL2, ATG2A, SMC2, MPHOSPH6, LOC100129361, PLCB4, RPL26, EML3, OR4C3, COL15A1, ARHGAP17, CLCN6, FBLN1, ZBBX, PTPRCAP,
ELF4, XTBD1, SFXN1, STK33, WHRN, EIF1B, CROT, GRAP, ZKSCAN2, PDILT, RHBDD1, SNIP1, KANK4, STRC, TULP1, ASPG, GPN1, CWC22, KHNYN, ADAM7, ATE1, MITD1, UBA2, SPN, LMNTD2,
FBN2, CUBN, ZNF593, GYS2, CYB561A3, IL12RB1, DIO1, KICS2, OR51E1, REN, FAM120B, SLC25A33, PGM1, NHEJ1, MASTL, DGCR2, DDX51, ATP6V1G1, OLIG3, ADPRHL1, GCA, EVPL, RPL6, NRF1, UNC119B,
GEMIN7, BANF2, GRB10, CYP4F22, MTSS1, DCAF5, ENPP5, CELSR1, CREBL2, PIDD1, ASTL, UROS, PRSS56, SLC27A2, DGKQ, MRPL55, ICE2, GML, CLASP2, ANXA10, TEKT1, ADAMTSL4, CHPF, WASHC3, CRIPT,
SUSD1, EBF2, HSPA4L, KLF7, MSGN1, NADK2, HYCC2, RUNX3, IDO1, HSPD1, PLEKHS1, ZMYM1, GPAM, KRT27, MPC1, KLK10, TTLL8, HERC6, DOCK7, CUL9, PNPLA7, LETMD1, HAL, LOC100129924, HMX1,
CXCR6, ADH4, PHF1, RNF19B, GLP1R, PRICKLE3, ELMOD3, CYSLTR1, THADA, KLF6, RBMS3, PPOX, ACY1, PPARD, CAVIN1, PYGM, C4orf50, ZCWPW2, HES7, ADCY7, C15orf61, SLC35G2, FZD9, CFAP141, TRIM72,
RORA, UBE2L6, C19orf18, SLC19A3, UBE2R2, RNF152, PHLDB2, TRPV1, SPINK5, LOC100652824, DRG2, KLRD1, PNKD, TLX1, SPAG9, CDNF, SMAD5, ARL9, CCL28, TYW1, MPP1, PUS7L, LRRC75B, SNX6, DCAF6,
URB2, TMEM256, FAM221A, DAZ2, DNAJB7, TBC1D31, CCR2, GAS6, BEND6, PTH1R, CIITA, SRPK3, ILDR1, MRPL22, ELOVL1, ARMH1, INTS12, OR1S1, PSD4, FBXO10, MTA3, ORC3, PEPD, IL4R, BPIFC,
GREB1, PKP2, COQ6, GCK, SEC16B, IFT46, FGF9, TAGLN2, SEPTIN3, RPS8, COMMD8, MPI, OOEP, RUNX1, CARMIL3, SLC30A7, ALPL, PARD6A, IL7R, HOXC9, KCNN4, ASGR2, DBX1, CCDC146, CTNNA1,
MYLK3, DIP2C, ALDOC, AGMAT, ATL3, TPCN1, MYO6, TDP2, CCT8, ALDOB, CDKL4, MRPS10, RAVER1, INPP5E, ATP4A, TXLNA, COL8A1, PLG, SPRY3, OSBPL1A, IL7, ZNF622, WFDC9, RLN3, ADGRG4,
RAD21, NDUFAF3, C2CD2, PYROXD2, NENF, NMNAT2, PRR32, ST8SIA4, RRAGB, SCAMP1, NDUFS6, USP10, ZFX, MB21D2, RAMAC, RXRB, ABTB1, PRSS35, LIPM, UGDH, DAP, EDNRA, AKR7A2, SQLE, HIGD1C,
MCUR1, MIF, CCDC92, ATP13A4, KCNMB3, ETFA, NUDT12, SLC6A18, CEP162, PTPMT1, LGI4, CFAP45, LRRC69, IQUB, CEP192, CECR2, ESPNL, AS3MT, DIS3, ZNF35, OR52B4, ACE, YIF1B, AKAP12, QNG1,
PITX2, TGM5, AK4, AKR1E2, COPRS, WDR89, TRAF3IP2, LY6D, S100A13, AP5Z1, CD40, NDUFS8, GAL3ST4, TEX47, NEU4, NEK1, GOLPH3L, LOC100505767, MMAA, MAT1A, DUS2, GSS, GJD4, PTRHD1, SDHD

Gene set: superficial stratum of AOV
